Organism: Homo sapiens
Source: ChEA3 tissue library, heart
Content: genes co-expressed with the factor in samples of this tissue

Co-expressed genes (300):
WBP11, RAE1, YEATS4, RAN, POLR2C, GID8, IST1, CDYL, DUSP12, GEMIN4, YWHAE, RBM15B, HNRNPUL1, HIC2, SF3B2, GTF3C2, HNRNPC, TMEM97, FANCF, UBE2R2, ZNF48, VPS33B, CDK4, YTHDF1, ACP1,
ATXN7L3B, SNX5, ASH2L, EMC8, TMEM183A, SRSF7, JPT2, MRPL3, PDCD2, DPY30, BTF3L4, ZNF574, USP42, RFC5, CDCA4, HNRNPF, KDM2B, RPL15, NGDN, CNOT9, RAB8A, CSTF1, ZC4H2, FDFT1, ALDH7A1,
SMARCA4, GEMIN7, FAM222B, CCT2, EXOSC8, EFTUD2, C1orf52, LEF1, YARS2, SET, ISG20L2, APEX2, SAE1, SSBP3, CCT4, RPUSD2, STK24, SRSF2, DCLRE1B, SPRING1, NUP62, MIS18A, HDAC2, RHNO1, C8orf33,
POGK, DDX19B, SUMO2, MRM2, PAQR8, PATZ1, ZNRF3, PA2G4, GINS2, UMPS, ZBED4, RRP1B, PAICS, HUNK, SLBP, ABT1, SLC25A13, MSI1, SMARCD1, RUVBL1, WDR5, APTX, ABCF1, HMGXB4, MIS12,
TIPIN, FADS1, KHDRBS1, PSPC1, NUTF2, RNF8, TTLL4, ZIK1, EIF2B1, SRI, ELOVL6, MYCBP, NSMCE3, LSM14A, AHCYL1, NAT10, FBXO17, CCT5, XRN2, COIL, ERG28, CCNJL, MRPL9, DLG3, PITPNA,
ST13, BUD13, NIFK, NOL7, MAGOHB, ZSCAN21, EXOSC3, POLE3, EFNA4, TP53RK, DNAAF2, IGF2BP2, CENPV, NIP7, TCF7L2, CYB5B, DBF4, FBXL12, CRKL, RCN2, SKP2, SF3A3, ENY2, CFAP298, HJURP,
UNG, PYM1, ZNF786, AAAS, HNRNPK, MSX2, ZNF195, OLA1, LSM4, TMEM98, ZMYND8, PDCD2L, USP27X, GSPT2, E2F3, COPS7B, IGDCC3, TOMM22, TIMELESS, CISD2, RTCB, HDGF, CIAPIN1, RAD51, TDP1,
LSM6, EXOSC10, TRMT6, SNRNP200, AGBL5, TSPYL3, TCP1, NUFIP1, TOMM34, TMEM216, C18ORF21, SRC, TSN, MRGBP, C1orf35, AUTS2, AUNIP, SPPL3, RPS10, MYO19, PRPF38A, RPS15, CDCA8, LCMT2, ANAPC7,
ARF3, NUDT5, LCMT1, TDG, RPL6, CELF1, NPM1, RPA2, CXXC5, NUP37, H3-3A, CSNK2A2, OARD1, CCNA2, RFC3, JAGN1, H2AZ1, PRDX6, TMEM9, BRD7, TSPAN6, APEX1, NOS1AP, EIF3F, ORAI1,
PPP1R8, MACROH2A2, RNF4, VWA5A, USP22, ZSCAN25, POLR2D, TMEM51, SMUG1, NUP50, C1orf226, C12orf43, GMPS, NUDCD2, MGME1, EWSR1, RIOK1, DUSP6, LDAH, RAMAC, VAC14, B3GALT6, SURF6, TOMM20, CDC25C,
TOMM5, TDRP, YWHAQ, SSRP1, UBIAD1, NCAPH, SMC3, RPS13, SLC25A17, NOLC1, ZNF496, PTPN9, CDH3, EIF4H, BOD1, EXOSC9, TCERG1, NONO, FAM89A, NOL4L, QPRT, KHSRP, NOB1, ARL6IP6, SINHCAF,
BCL9, MCM6, MKS1, NUDT11, ERP29, CDC25A, BORA, NUP188, VPS72, GINS1, LYPD6, SLC5A6, RNPS1, CTCF, SOX11, ALG3, XRCC5, TMEM11, STOX1, PGBD1, TAC3, NUP85, ALKBH4, ALG8, KDM1A

Transcription factor: ZNF689 (zinc finger protein 689)
